# negative regulation of stem cell population maintenance

Organism: Arabidopsis thaliana
Source: Gene Ontology annotations
Aspect: biological process
Evidence codes: IMP mutant phenotype

Any process that stops, prevents or reduces the frequency, rate or extent of stem cell population maintenance.

Genes annotated directly (1):
- AT2G34140 (Dof-type zinc finger DNA-binding family protein): acts upstream of or within, IMP PMID:26028217

Identifier: GO:1902455
Synonyms: down regulation of stem cell maintenance; down-regulation of stem cell maintenance; downregulation of stem cell maintenance
Parent terms: is a negative regulation of developmental process; is a negative regulation of multicellular organismal process; is a regulation of stem cell population maintenance
Regulates: negatively regulates stem cell population maintenance
